ABpraaaap
Caenorhabditis elegans, WormBase anatomy annotations

embryonic cell

Identifier: WBbt:0006141
Parent terms: is a embryonic cell

Genes expressed here (7):
- egl-18 (Putative transcription factor egl-18): WBPaper00004833
- elt-6 (Transcription factor elt-6): WBPaper00004833
- hcp-3 (Histone H3-like centromeric protein hcp-3): uncertain, WBPaper00005281
- hlh-2 (Helix-loop-helix protein hlh-2): WBPaper00002826
- nhr-2 (Nuclear hormone receptor family member nhr-2): uncertain, WBPaper00002779
- pes-1 (Forkhead box protein pes-1): WBPaper00001926
- ten-1 (EGF-like domain-containing protein;Teneurin-1;Tox-GHH domain-containing protein): WBPaper00025239

Genes expressed here: WBPaper00040986 (21):
alr-1 C25D7.10 cdc-5L ceh-21 ceh-41 ceh-43 cep-1 dhhc-10 dpl-1 eef-1A.1 egl-27 F21D5.9 gadr-1 lin-26 madf-10 moe-3 myrf-2 R144.3 saeg-2 sup-37 ttx-3
